SPON1 (Homo sapiens): relations recorded in MSigDB transcription factor motif sets

SPON1 has its expression controlled by ATP12A; FOXJ1; FOXO4; SRY; STAT3.